Organism: Mus musculus
Source: TransmiR v3, ChIP-seq

Level 1: binding at a predicted promoter (1):
mmu-mir-6236

Transcription factor: Chuk (conserved helix-loop-helix ubiquitous kinase)
